Disease: Alstrom syndrome
Species: Danio rerio
Database: Alliance of Genome Resources disease annotations
Description: A syndrome that is characterized by multiorgan dysfunction. The key features are childhood obesity, blindness due to congenital retinal dystrophy, and sensorineural hearing loss with autosomal recessive inheritance and has material basis in mutations in the ALMS1 gene.
Identifier: DOID:0050473
Synonyms: ALMS; ALSS; Alstrom's syndrome; Alstrom Hallgren syndrome; Alstroms syndrome
Parent terms: is a autosomal recessive disease; is a ciliopathy; is a retinitis pigmentosa; is a syndrome; is a motor peripheral neuropathy
Evidence codes: IEA electronic annotation; TAS traceable author statement

Associated genes (1):
- alms1 (ALMS1 centrosome and basal body associated protein): implicated via orthology, IEA based on ALMS1 (Hsa), Alms1 (Mmu); IEA based on ALMS1 (Hsa) | implicated, TAS (umd2) PMID:31220269; TAS PMID:27142762
